Disease: long QT syndrome 3
Species: Xenopus tropicalis
Database: Alliance of Genome Resources disease annotations
Description: A long QT syndrome that has material basis in dominant inheritance of mutation in the SCN5A gene on chromosome 3p22.2.
Identifier: DOID:0110646
Synonyms: Long QT Syndrome Type 3; LQT3
Parent terms: is a autosomal dominant disease; is a digenic disease; is a long QT syndrome
Evidence codes: IEA electronic annotation

Associated genes (1):
- scn5a (sodium channel, voltage gated, type V alpha subunit): implicated via orthology, IEA based on SCN5A (Hsa), Scn5a (Mmu)
